Organism: Homo sapiens
Source: miEAA, NPInter mature

microRNAs (1):
- hsa-miR-106a-3p

microRNA set: CTD-2336O2.1
